PMC10374640__F5
Homo sapiens, Harmonizome dataset PFOCR Pathway Figure Associations 2024

Pharmacological mechanism of Beta-elemene in the treatment of esophageal cancer revealed by network pharmacology and experimental verification (Pathway Figure Optical Character Recognition, )

Study: PMC10374640
Link: https://pfocr.wikipathways.org/figures/PMC10374640__F5.html
Set type: pathway
Association: protein-pathway associations extracted from figures in published literature
Measurement: association by literature curation

Genes (34):
- IL6 (interleukin 6)
- BAX (BCL2 associated X, apoptosis regulator)
- NME1 (NME/NM23 nucleoside diphosphate kinase 1)
- CHEK2 (checkpoint kinase 2)
- RB1 (RB transcriptional corepressor 1)
- NFKB1 (nuclear factor kappa B subunit 1)
- CTNNB1 (catenin beta 1)
- STAT3 (signal transducer and activator of transcription 3)
- BIRC5 (baculoviral IAP repeat containing 5)
- BCL2 (BCL2 apoptosis regulator)
- EGFR (epidermal growth factor receptor)
- PTEN (phosphatase and tensin homolog)
- VIM (vimentin)
- PCNA (proliferating cell nuclear antigen)
- MTOR (mechanistic target of rapamycin kinase)
- CASP9 (caspase 9)
- TP53 (tumor protein p53)
- CCND1 (cyclin D1)
- MYCL (MYCL proto-oncogene, bHLH transcription factor)
- PRDX1 (peroxiredoxin 1)
- CDKN1B (cyclin dependent kinase inhibitor 1B)
- PTGS2 (prostaglandin-endoperoxide synthase 2)
- TNF (tumor necrosis factor)
- ABCB1 (ATP binding cassette subfamily B member 1)
- PLAU (plasminogen activator, urokinase)
- HIF1A (hypoxia inducible factor 1 subunit alpha)
- VEGFA (vascular endothelial growth factor A)
- CDKN1A (cyclin dependent kinase inhibitor 1A)
- BCL2L1 (BCL2 like 1)
- IL10 (interleukin 10)
- XIAP (X-linked inhibitor of apoptosis)
- CDH1 (cadherin 1)
- CDH2 (cadherin 2)
- MMP9 (matrix metallopeptidase 9)
